GO0051974 negative regulation of telomerase activity
Mus musculus, miEAA, miRWalk GO mature

microRNAs (3):
- mmu-miR-124-3p
- mmu-miR-24-3p
- mmu-miR-27a-3p
